# protein desumoylation

Organism: Homo sapiens
Source: Gene Ontology annotations
Aspect: biological process
Evidence codes: IBA biological aspect of ancestor; IDA direct assay; IEA electronic annotation; IMP mutant phenotype; ISS sequence or structural similarity

The process in which a SUMO protein (small ubiquitin-related modifier) is cleaved from its target protein.

Genes annotated directly (9):
- SENP6 (SUMO specific peptidase 6): involved in, IMP PMID:20212317; IBA
- HINT1 (histidine triad nucleotide binding protein 1): involved in, IMP PMID:31088288; IEA
- SENP1 (SUMO specific peptidase 1): involved in, IMP PMID:21965678; IBA
- SENP7 (SUMO specific peptidase 7): involved in, ISS; IBA; IEA
- SENP3 (SUMO specific peptidase 3): involved in, IMP (has input PELP1; positively regulates protein-RNA complex remodeling) PMID:27814492; IDA PMID:32832608; IBA
- SENP2 (SUMO specific peptidase 2): involved in, IDA PMID:20194620; IMP PMID:21965678; IMP PMID:22028379; IBA
- USPL1 (ubiquitin specific peptidase like 1): involved in, IDA PMID:22878415; IBA
- DESI1 (desumoylating isopeptidase 1): involved in, IEA
- SENP5 (SUMO specific peptidase 5): involved in, IBA

Identifier: GO:0016926
Synonyms: desumoylation; protein desumolation
Parent terms: is a peptidyl-lysine modification; is a protein modification by small protein removal
